# LINC00521

Organism: Homo sapiens
Source: miEAA, NPInter mature

microRNAs (21):
hsa-miR-130a-3p, hsa-miR-132-3p, hsa-miR-146a-3p, hsa-miR-149-3p, hsa-miR-199a-5p, hsa-miR-19b-1-5p, hsa-miR-212-5p, hsa-miR-22-3p, hsa-miR-221-3p, hsa-miR-27b-3p, hsa-miR-296-3p, hsa-miR-30b-3p, hsa-miR-30d-3p, hsa-miR-30e-3p, hsa-miR-329-3p, hsa-miR-362-5p, hsa-miR-3666, hsa-miR-455-3p, hsa-miR-494-3p, hsa-miR-668-3p, hsa-miR-7-2-3p
